Organism: Homo sapiens
Source: Harmonizome dataset Kinase Library Serine Threonine Kinome Atlas
Set type: kinase
Association: substrate-kinase associations from high-thorughput phosphoproteomics data
Measurement: protein phosphorylation by PSPA

Genes (100):
- TWIST1 (twist family bHLH transcription factor 1)
- RBM6 (RNA binding motif protein 6)
- RBM5 (RNA binding motif protein 5)
- WNK1 (WNK lysine deficient protein kinase 1)
- ORAI1 (ORAI calcium release-activated calcium modulator 1)
- APTX (aprataxin)
- HEXIM1 (HEXIM P-TEFb complex subunit 1)
- ARHGAP39 (Rho GTPase activating protein 39)
- ZNF106 (zinc finger protein 106)
- EBAG9 (estrogen receptor binding site associated antigen 9)
- FIP1L1 (factor interacting with PAPOLA and CPSF1)
- SCAF1 (SR-related CTD associated factor 1)
- H2BC3 (H2B clustered histone 3)
- CTDP1 (CTD phosphatase 1)
- TOP2B (DNA topoisomerase II beta)
- TOP2A (DNA topoisomerase II alpha)
- DGKZ (diacylglycerol kinase zeta)
- BIVM (basic, immunoglobulin-like variable motif containing)
- CHD1 (chromodomain helicase DNA binding protein 1)
- DAAM2 (dishevelled associated activator of morphogenesis 2)
- GPRIN1 (G protein regulated inducer of neurite outgrowth 1)
- PRPF40A (pre-mRNA processing factor 40A)
- URB1 (URB1 ribosome biogenesis factor)
- CD74 (CD74 molecule)
- PRICKLE3 (prickle planar cell polarity protein 3)
- CTR9 (CTR9 component of Paf1/RNA polymerase II complex)
- PLPP7 (phospholipid phosphatase 7 (inactive))
- TCF20 (transcription factor 20)
- RECQL4 (RecQ like helicase 4)
- ZNF687 (zinc finger protein 687)
- FRMD4B (FERM domain containing 4B)
- GATA1 (GATA binding protein 1)
- GPBP1L1 (GC-rich promoter binding protein 1 like 1)
- C9orf40 (chromosome 9 open reading frame 40)
- LDB1 (LIM domain binding 1)
- EIF4B (eukaryotic translation initiation factor 4B)
- ESR1 (estrogen receptor 1)
- ESR2 (estrogen receptor 2)
- PLCB3 (phospholipase C beta 3)
- AKAP12 (A-kinase anchoring protein 12)
- RACGAP1 (Rac GTPase activating protein 1)
- TRPS1 (transcriptional repressor GATA binding 1)
- MVD (mevalonate diphosphate decarboxylase)
- SOX9 (SRY-box transcription factor 9)
- SRSF2 (serine and arginine rich splicing factor 2)
- RBM34 (RNA binding motif protein 34)
- TACSTD2 (tumor associated calcium signal transducer 2)
- STXBP5 (syntaxin binding protein 5)
- CREBZF (CREB/ATF bZIP transcription factor)
- NFIC (nuclear factor I C)
- TCOF1 (treacle ribosome biogenesis factor 1)
- MYCBP2 (MYC binding protein 2)
- RICTOR (RPTOR independent companion of MTOR complex 2)
- PHF3 (PHD finger protein 3)
- DSP (desmoplakin)
- BCOR (BCL6 corepressor)
- DRD4 (dopamine receptor D4)
- BAIAP2L2 (BAR/IMD domain containing adaptor protein 2 like 2)
- PRM2 (protamine 2)
- WDR44 (WD repeat domain 44)
- RARA (retinoic acid receptor alpha)
- SLC4A4 (solute carrier family 4 member 4)
- GARRE1 (granule associated Rac and RHOG effector 1)
- PYGO2 (pygopus family PHD finger 2)
- SAP30 (Sin3A associated protein 30)
- SORBS2 (sorbin and SH3 domain containing 2)
- FKBP15 (FKBP prolyl isomerase family member 15)
- MPHOSPH8 (M-phase phosphoprotein 8)
- GAS2L1 (growth arrest specific 2 like 1)
- NUCKS1 (nuclear casein kinase and cyclin dependent kinase substrate 1)
- ABLIM1 (actin binding LIM protein 1)
- SIPA1L1 (signal induced proliferation associated 1 like 1)
- AFF2 (ALF transcription elongation factor 2)
- UBA1 (ubiquitin like modifier activating enzyme 1)
- SCML4 (Scm polycomb group protein like 4)
- GPBP1 (GC-rich promoter binding protein 1)
- PAG1 (phosphoprotein membrane anchor with glycosphingolipid microdomains 1)
- LYSMD4 (LysM domain containing 4)
- KANK1 (KN motif and ankyrin repeat domains 1)
- TBC1D2B (TBC1 domain family member 2B)
- SUN2 (Sad1 and UNC84 domain containing 2)
- SF1 (splicing factor 1)
- IRF2BP2 (interferon regulatory factor 2 binding protein 2)
- DGAT1 (diacylglycerol O-acyltransferase 1)
- KIF14 (kinesin family member 14)
- BOD1L1 (biorientation of chromosomes in cell division 1 like 1)
- NUFIP2 (nuclear FMR1 interacting protein 2)
- PIANP (PILR alpha associated neural protein)
- PHC3 (polyhomeotic homolog 3)
- UHRF1 (ubiquitin like with PHD and ring finger domains 1)
- EPB41L4A (erythrocyte membrane protein band 4.1 like 4A)
- RARG (retinoic acid receptor gamma)
- ZC3H13 (zinc finger CCCH-type containing 13)
- NOP2 (NOP2 nucleolar protein)
- DENND4A (DENN domain containing 4A)
- RFX5 (regulatory factor X5)
- SCAF11 (SR-related CTD associated factor 11)
- GTF2F1 (general transcription factor IIF subunit 1)
- ALPK3 (alpha kinase 3)
- PPIP5K2 (diphosphoinositol pentakisphosphate kinase 2)

Set: PIM1
Pim-1 proto-oncogene, serine/threonine kinase. The protein encoded by this gene belongs to the Ser/Thr protein kinase family, and PIM subfamily. This gene is expressed primarily in B-lymphoid and myeloid cell lines, and is overexpressed in hematopoietic malignancies and in prostate cancer. It plays a role in signal transduction in blood cells, contributing to both cell proliferation and survival, and thus provides a selective advantage in tumorigenesis. Both the human and orthologous mouse genes have been reported to encode two isoforms (with preferential cellular localization) resulting from the use of alternative in-frame translation initiation codons, the upstream non-AUG (CUG) and downstream AUG codons (PMIDs:16186805, 1825810).[provided by RefSeq, Aug 2011] (NCBI Entrez Gene Database, 5292)
